Disease: congenital myasthenic syndrome 10
Species: Rattus norvegicus
Database: Rat Genome Database disease ontology annotations
Description: A congenital myasthenic syndrome characterized by autosomal recessive inheritance of a postsynaptic defect affecting endplate maintenance of the NMJ and development of limb-girdle weakness in the first decade of life that has material basis in homozygous or compound heterozygous mutation in the DOK7 gene on chromosome 4p16.
Identifier: DOID:0110668
Synonyms: CMS10; CMS Ib; congenital muscular dystrophy merosin-positive; congenital myasthenic syndrome type Ib; LGM
Parent terms: is a congenital muscular dystrophy; is a autosomal recessive disease; is a congenital myasthenic syndrome
Evidence codes: ISO sequence orthology; ISS sequence or structural similarity

Genes annotated directly (2):
- Gys1 (glycogen synthase 1): ISO from ClinVar PMID:25741868
- Dok7 (docking protein 7): ISO from CTD; ISO from OMIM; ISO from ClinVar PMID:16199547; 1 more
